Organism: Homo sapiens
Source: Enrichr library lncHUB lncRNA Co-Expression
Set type: genes whose expression correlates most with the named gene across public RNA-seq samples
Resource: https://amp.pharm.mssm.edu/lnchub/

Genes (100):
ANKRD36, ANKRD36B, ANKRD36C, ANKRD46, ANKS3, APOO, ATP5F1B, ATXN7L3B, BASP1, BAZ2A, BDKRB2, BIN1, BMP5, BNC1, CEP290, CHRD, CHSY1, CINP, CNPY2, CPLANE1, CPSF6, CPZ, CS, CYTL1, DEPDC4,
DNAJC14, DRD1, DYRK2, EFCC1, EML1, FAM186A, FBXO31, FOXB1, FOXC2, FOXF1, FOXL1, FOXS1, GLI1, GLT8D2, GNB5, GPR78, GSC, HCFC2, HMX3, HSP90B1, IFNA21, IL22, LHX4, LRP1, LRTM3,
MARCHF6, MARS1, MMP27, MYSM1, NACA, NEBL, OR6C65, OR6C76, PAPOLA, PAPOLB, PARPBP, PCBP3, PIP4K2C, PIWIL3, PRPF38A, PTCH1, PTGES3, PYGM, QSOX2, R3HDM2, RAB21, RANBP17, RBM20, RCOR1, RSKR,
SCUBE3, SCYL2, SDHA, SFRP5, SMARCC2, SNTG2, SOX18, SPATA31G1, TAS2R20, TAS2R50, TDG, TECPR2, TRAF3, TRIM49B, TRPV6, TSHZ3, UQCC6, YY1, ZIM3, ZNF264, ZNF460, ZNF519, ZNF695, ZNF805, ZNF839

Gene list: LINC02111
